# Preweaning Lethality, Incomplete Penetrance (MP:0011110)

Organism: Mus musculus
Source: Enrichr library KOMP2 Mouse Phenotypes 2022
Set type: genes associated with a phenotype
Resource: https://www.mousephenotype.org/

Genes (801):
A2ml1, Aak1, Abcb11, Abhd16a, Abhd8, Abi3bp, Ache, Acp6, Acsl4, Actg1, Actl6b, Actn4, Acvr2a, Acvr2b, Adad1, Adam23, Adamts1, Adamts9, Adarb2, Adcy3, Adcy9, Adcyap1r1, Adgra1, Adgrb3, Adgrf4,
Adnp2, Aftph, Agap1, Agl, Ago1, Agpat1, Agpat3, Ahnak, Aimp1, Akap10, Akap9, Aldh3b1, Aldob, Alkbh3, Alpk3, Ampd1, Ampd2, Anapc7, Angpt2, Ankle2, Ankrd10, Ankrd48, Ankrd50, Ano6, Ap2a2,
Ap4e1, Apbb2, Aplnr, App, Appbp2, Aprt, Arhgap10, Arhgap21, Arhgap28, Arhgap31, Arhgap33, Arhgef1, Arhgef12, Arhgef17, Arid1b, Arid4a, Arid4b, Arl8b, Armc3, Armc7, Arrdc2, Ascc1, Asxl2, Tat, Atf6b, Atp13a4,
Atp2b1, Atp8b2, Atp8b3, B2m, B3galt2, Bach1, Baiap2, Barx2, Bbox1, Bbs12, Bbs4, Bbs7, Bcl7b, Bcl9, Bcl9l, Bcorl1, Best2, Bicc1, Bicdl1, Bloc1s3, Bmi1, Borcs8, Bpifa3, Brat1, Brd3,
Brms1, Bsdc1, Btbd16, Cachd1, Cacna1a, Cacna2d2, Calm2, Camk2b, Camsap3, Cant1, Cap2, Capza2, Casc3, Caskin1, Cass4, Cbl, Ccdc134, Ccdc180, Ccdc25, Ccdc39, Ccdc92, Ccl22, Ccnt2, Cd2ap, Cdan1,
Cdc14a, Cdc34, Cdc42bpb, Cdh23, Cdk17, Cdk4, Cdkn2aip, Cdon, Celf2, Celsr1, Cenpt, Cenpx, Cep19, Cep290, Cep55, Cers1, Cert1, Cfap53, Chac1, Chd1l, Chic2, Chkb, Chmp2b, Chn1, Chpt1,
Chrnb2, Chst14, Chst5, Chtf18, Ckap4, Clasp1, Clca1, Cnot6, Cnr1, Cntrob, Coa8, Col11a2, Col13a1, Cox6b2, Cpsf3, Cpt2, Creb3, Crtc3, Cryzl1, Csf3r, Ctdspl2, Ctnnbip1, Ctsd, Cuta, Cwc27,
Cyp2u1, Cyrib, Dact2, Dazap1, Dazl, Dbn1, Dcun1d3, Ddr1, Ddx27, Ddx39a, Dennd2d, Dera, Dhx34, Dip2c, Disp3, Dlk1, Dnaaf1, Dnaaf3, Dnaaf4, Dnah10, Dnah5, Dnaja1, Dnaja2, Dnajb11, Dnajb12,
Dnajc12, Dnajc16, Dnajc18, Dnajc21, Dnal4, Dnase1l2, Dnm2, Dnmt3a, Dnmt3l, Dock6, Dpy19l1, Drc1, Drc2, Dscc1, Dsg2, Dst, Duox2, Dym, Dync1li1, Dynlrb2, Ebf1, Ebf2, Ebf4, Ecm1, Edar,
Edaradd, Edc3, Eea1, Efcab14, Egr1, Eif2ak1, Eif4enif1, Eif4h, Elapor1, Elf3, Elovl6, Emb, Emc7, Eml4, Enkur, Entr1, Eogt, Epb41, Eppin, Erfe, Ergic2, Eri2, Erp44, Ethe1, Etnk1,
Evc2, Exoc6, Exosc3, Eya1, F2, F7, Fam131a, Fam13b, Fam20c, Fanci, Fastkd2, Fbp2, Fbrsl1, Fbxl16, Fbxl20, Fbxo30, Fbxw8, Fbxw9, Fcer1g, Fer, Fgb, Fkbp4, Fkbp5, Fmc1, Fmnl3,
Focad, Fos, Foxd4, Foxn1, Foxr1, Frrs1, Frrs1l, Fscn1, Fxr2, Fzd3, Fzd8, G3bp1, Gab2, Gabrb1, Gal3st3, Galnt2, Galntl5, Gcdh, Gde1, Gdpd5, Ggnbp2, Gigyf1, Ginm1, Glg1, Glt8d2,
Gmpr, Gnb5, Gng13, Gngt2, Gnl3, Gnptab, Golph3, Gopc, Gorasp1, Gpc2, Gpsm2, Gramd1b, Greb1, Grem2, Grik5, Grin2b, Gtpbp2, Gtpbp3, Gtpbp6, Gusb, Gxylt1, Gys1, Gzf1, H2ac8, H4c14,
Hacd3, Hace1, Hadhb, Hdgfl2, Hecw2, Heg1, Helz, Hhatl, Hif1an, Higd2a, Hipk2, Hltf, Hmga1, Hmgn2, Hmgxb3, Hmmr, Hmox1, Hnrnpab, Hook3, Hoxb13, Hpdl, Hpse2, Hs3st3b1, Hsd17b4, Hsdl2,
Hsf1, Hspb6, Hspb8, Htr1b, Htra1, Hyal4, Idh1, Ifngr1, Ift70b, Ift80, Iglon5, Ikbkb, Il4i1, Ing2, Ing5, Ino80, Ino80d, Iqcb1, Iqgap3, Irf2bpl, Isyna1, Itfg2, Itga8, Bri3, Itm2c, Itpr1,
Jak3, Jakmip2, Jam3, Jcad, Jmjd1c, Kank1, Katna1, Katnal1, Kcnc3, Kcnt1, Kdelr2, Kdm3b, Kdm4b, Kdm5b, Kdm8, Khsrp, Klb, Klf16, Klhl21, Klhl29, Klhl40, Klhl9, Kmt5b, Kntc1, Kpna2,
Krt2, Krt27, Krt5, Kyat1, Laptm4b, Lbr, Lcorl, Lemd2, Lep, Lhx6, Lim2, Lima1, Limch1, Lins1, Lmod3, Lpgat1, Lpin2, Lpp, Lrat, Lrp1b, Lrrc49, Lrrc4b, Lrrc56, Lrrc8c, Lrrfip1,
Lrsam1, Lrwd1, Lsm1, Ltn1, Lypd3, Lypd6, Lypla1, Macir, Malrd1, Maml2, Man1b1, Map3k1, Gck, Map4k5, Mapk6, Mapkapk5, Marchf5, Masp1, Mb21d2, Pcm1, Mboat7, Mcidas, Mdc1, Mdk, Med17,
Mfsd1, Mfsd2a, Mgrn1, Micu1, Mmachc, Mob1a, Mrm1, Mrm2, Mrs2, Msh3, Mthfd2, Mtmr7, Myb, Mybphl, Nanp, Napb, Nav1, Ncbp3, Ncoa2, Ncoa3, Ncoa6, Ncs1, Drg1, Necap1, Nectin4,
Nedd4l, Nek1, Nemp1, Neurl1b, Neurl4, Nfat5, Ngfr, Nhlh1, Nme7, Nobox, Nos3, Notum, Npc1, Nphp3, Nphp4, Nr1d1, Nr2c2, Nsd3, Nthl1, Ntrk2, Nucks1, Nudcd2, Nupr1, Nxn, Nyap1,
Oas3, Obp2b, Odad1, Odad3, Id3, Ormdl1, Oser1, Otog, Otor, Otud4, Otud6b, Otud7a, P2rx5, P4hb, Pabpc4l, Padi2, Pah, Pak6, Pan3, Papolg, Parp1, Patl1, Pawr, Pax7, Pcca,
Pcdh9, Pcif1, Pcsk1, Pcsk2, Pdcd6ip, Pde1b, Pde1c, Pdgfc, Pdhb, Pdpn, Pdzk1, Pdzrn3, Pfdn6, Pfkm, Pgm1, Phf20, Phf24, Phkb, Phkg2, Phlpp1, Pitpnm3, Pla2g4e, Plcb1, Pmepa1, Pnldc1,
Pnpla1, Poc1a, Podn, Polr3gl, Polrmt, Pomc, Pou1f1, Ppargc1a, Ppia, Ppp2cb, Ppp2r5c, Ppp6r2, Pptc7, Prdm14, Prdm15, Prepl, Prkab1, Prkab2, Prkd3, Prkg1, Psors1c2, Pspc1, Ptms, Ptp4a2, Ptpn18,
Ptprd, Pxdn, Pygl, Qser1, Rab11fip1, Rab32, Rab40c, Rai14, Rala, Raph1, Rassf8, Rbl1, Rbl2, Rbm26, Rbm34, Rdx, Reln, Resf1, Rfx7, Rhbdf1, Rhbdl3, Riiad1, Riok2, Rnf10, Rnf19b,
Rnf31, Rnf38, Rnf41, Rnf44, Robo1, Robo4, Rock1, Rora, Rpusd3, Rrbp1, Rrm1, Rrp8, Rsad1, Rsph1, Rsph9, Rtp4, Rundc1, Rundc3a, Rusc2, S100a14, S100a16, S100a6, Sacs, Safb2, Sap30,
Satb1, Sbk1, Sbk2, Scaper, Scarb1, Scfd2, Sclt1, Scn1b, Scn8a, Sdcbp2, Sema3f, Sephs2, Septin10, Septin3, Septin5, Setbp1, Sfmbt1, Sirpa, Sirt1, Skida1, Skil, Slc10a4, Slc12a7, Slc17a7, Slc20a2,
Slc24a4, Slc25a40, Slc25a42, Slc25a47, Slc26a9, Slc30a7, Slc38a2, Slc38a3, Slc39a14, Slc44a1, Slc6a2, Slc6a6, Slc6a7, Smarcad1, Smarcd2, Smchd1, Smg8, Smoc1, Smpd4, Smurf2, Snai2, Snai3, Snd1, Snx10, Snx18,
Snx19, Snx27, Xdh, Sort1, Sostdc1, Srek1, Srrm4, Srsf4, Srsf5, Srsf6, Sstr2, St13, Stambp, Stk38, Stox2, Sugp1, Sult1a1, Sumf1, Sumo1, Svil, Syne1, Syt1, Taco1, Tafa3, Tarbp1,
Tbc1d20, Tbck, Tbl1xr1, Tbr1, Tcf21, Tcf4, Tchhl1, Tdo2, Thra, Tiparp, Tlcd3b, Tle1, Tle3, Tle4, Tmcc2, Tmco1, Tmco6, Tmem131l, Tmem184b, Tmem209, Tmem222, Tmem43, Tmem65, Tmem9b, Tmie,
Tmtc3, Tnfrsf11b, Tnfrsf9, Tnrc6b, Tns3, Tom1, Tox3, Tpo, Tra2a, Trappc2l, Trib1, Trib2, Trim35, Trim59, Trip4, Trmt1, Tspan15, Tspan32, Ttc28, Tuba1a, Tubb2b, Tubb4b, Tulp4, Tusc3, Twist2,
Txlna, Txndc12, Ubap1l, Ube2b, Ube2o, Ublcp1, Ubn1, Ubn2, Ubr2, Ubxn2a, Uhrf2, Unc13b, Unk, Usf3, Usp19, Usp3, Ust, Vamp3, Vangl1, Vax1, Vdac1, Vps13b, Vps54, Vps9d1, Vwa7,
Vwce, Wbp1l, Wdr11, Wdr45b, Wdsub1, Wfdc2, Wnt1, Wtip, Xpnpep1, Xpo4, Xpot, Ywhaz, Zbed4, Zbtb16, Zbtb46, Zc3h12a, Zfp30, Zhx3, Zmynd11, Zranb1, Zscan10, Zscan21, Zswim6, Zyg11b
